Organism: Homo sapiens
Source: miEAA, NPInter mature

microRNAs (36):
hsa-miR-520e-3p, hsa-miR-373-3p, hsa-miR-302d-3p, hsa-miR-20b-3p, hsa-miR-302b-3p, hsa-miR-106b-3p, hsa-miR-125b-1-3p, hsa-miR-501-3p, hsa-miR-93-3p, hsa-miR-502-3p, hsa-miR-20a-3p, hsa-miR-302c-3p, hsa-miR-181d-5p, hsa-miR-181b-5p, hsa-miR-520c-3p, hsa-miR-520d-3p, hsa-miR-670-3p, hsa-miR-372-3p, hsa-miR-520f-3p, hsa-miR-181a-3p, hsa-miR-300, hsa-miR-4262, hsa-miR-369-3p, hsa-miR-17-3p, hsa-miR-125a-3p,
hsa-miR-340-3p, hsa-miR-4319, hsa-miR-519d-3p, hsa-miR-520b-3p, hsa-miR-526b-3p, hsa-miR-520a-3p, hsa-miR-181c-3p, hsa-miR-302e, hsa-miR-302a-3p, hsa-miR-381-3p, hsa-miR-106a-3p

microRNA set: AMER2
